Gene list: XAGE1B
Species: Homo sapiens
Database: Harmonizome dataset Pathway Commons Protein-Protein Interactions
Description: X antigen family, member 1B. This gene is a member of the XAGE subfamily, which belongs to the GAGE family. The GAGE genes are expressed in a variety of tumors and in some fetal and reproductive tissues. This gene is strongly expressed in Ewing's sarcoma, alveolar rhabdomyosarcoma and normal testis. The protein encoded by this gene contains a nuclear localization signal and shares a sequence similarity with other GAGE/PAGE proteins. Because of the expression pattern and the sequence similarity, this protein also belongs to a family of CT (cancer-testis) antigens. Alternative splicing of this gene, in addition to alternative transcription start sites, results in multiple transcript variants. [provided by RefSeq, Jan 2010] (NCBI Entrez Gene Database, 653220)
Link: http://www.ncbi.nlm.nih.gov/gene/653220
Set type: interacting protein
Association: protein-protein associations from low-throughput or high-throughput protein-protein interaction data
Measurement: association by data aggregation

Genes (3):
- UBE2O (ubiquitin conjugating enzyme E2 O)
- UBC (ubiquitin C)
- PAXIP1 (PAX interacting protein 1)
